Organism: Saccharomyces cerevisiae S288C
Source: Gene Ontology annotations
Aspect: molecular function
Evidence codes: IBA biological aspect of ancestor; IDA direct assay; IPI physical interaction

Genes annotated directly (2):
- DEF1 (DNA damage-responsive RNA polymerase-degradation factor DEF1): enables, IDA (part of regulation of mRNA catabolic process) PMID:41807049
- DOA1 (Doa1p): enables, IPI with FZO1 PMID:27044889; IBA

GO term: ubiquitin-modified protein reader activity
A molecular adaptor recognizes and binds a target protein containing a ubiquitination modification and brings the target protein into contact with another protein to allow those proteins to function in a coordinated way.
Identifier: GO:0140036
Synonyms: ubiquitin-dependent protein binding
Parent terms: is a ubiquitin-like protein reader activity
